microRNA: hsa-miR-641
Species: Homo sapiens
Database: DIANA-TarBase v9

Targets supported by CLASH (1):
TOB1

Targets supported by Chimeric fragments, PAR-CLIP (1):
MCL1

Targets supported by HITS-CLIP (92):
ABLIM3, ADAM10, ANK1, AP4E1, ARHGAP12, ATP2C2, ATXN10, BCORL1, CCSER2, CHM, CLINT1, CNGA1, CNOT6, CRLF3, CUL7, CYRIB, DDX20, DET1, DLG1, DTX4, DUSP16, E2F5, EEF1AKMT3, ENSG00000173867, ENSG00000268083,
ENSG00000285130, ENSG00000285827, ENSG00000288564, FN1, FRMD6, HIVEP2, HMGCS1, HNRNPUL1, HOXC10, HSPE1-MOB4, IRS2, JAK2, KIF22, KLHL2, LEMD3, LOC128125822, LRP12, LZTS2, MAN2A1, MAPK8IP1, MLPH, MOB4, MTHFD1, MYL9, NCKAP1,
NR3C1, NUP133, PLD2, PPARD, PPP1CB, PREP, PTP4A1, PTPN21, PUM1, RAB5B, RACK1, RBBP5, RHOC, RMP64, RNF145, RSBN1, SEC23B, SLC44A1, SLITRK5, SMURF1, SNX24, SOS2, SOX11, SPTSSB, ST3GAL6,
TBK1, TEAD1, TGFBR1, TM4SF1, TOR1AIP1, TRIM6, UBE3C, USP24, USP3, USP32, VDAC3, WDFY3, WDR26, WEE1, WIPI1, XPO7, ZBTB34

Targets supported by HITS-CLIP, PAR-CLIP (40):
- RPAP2 (RNA polymerase II associated protein 2)
- MADD (MAP kinase activating death domain)
- AHCTF1 (AT-hook containing transcription factor 1)
- HNRNPA1 (heterogeneous nuclear ribonucleoprotein A1)
- CEP170B (centrosomal protein 170B)
- TMEM127 (transmembrane protein 127)
- NR2C2 (nuclear receptor subfamily 2 group C member 2)
- SCAF11 (SR-related CTD associated factor 11)
- CARS1 (cysteinyl-tRNA synthetase 1)
- GSK3A (glycogen synthase kinase 3 alpha)
- TOP2A (DNA topoisomerase II alpha)
- UBR5 (ubiquitin protein ligase E3 component n-recognin 5)
- KMT2A (lysine methyltransferase 2A)
- NIBAN2 (niban apoptosis regulator 2)
- YAP1 (Yes1 associated transcriptional regulator)
- ZFHX3 (zinc finger homeobox 3)
- GARS1 (glycyl-tRNA synthetase 1)
- YWHAG (tyrosine 3-monooxygenase/tryptophan 5-monooxygenase activation protein gamma)
- HSPA13 (heat shock protein family A (Hsp70) member 13)
- LDHA (lactate dehydrogenase A)
- BLTP2 (bridge-like lipid transfer protein family member 2)
- BUB1B (BUB1 mitotic checkpoint serine/threonine kinase B)
- USP22 (ubiquitin specific peptidase 22)
- MBOAT2 (membrane bound glycerophospholipid O-acyltransferase 2)
- LRRC1 (leucine rich repeat containing 1)
- SERP1 (stress associated endoplasmic reticulum protein 1)
- LTV1 (LTV1 ribosome biogenesis factor)
- DCTN5 (dynactin subunit 5)
- TCP1 (t-complex 1)
- LTN1 (listerin E3 ubiquitin protein ligase 1)
- ZIC5 (Zic family zinc finger 5)
- CELSR2 (cadherin EGF LAG seven-pass G-type receptor 2)
- ZBTB18 (zinc finger and BTB domain containing 18)
- DENND5A (DENN domain containing 5A)
- HNRNPL (heterogeneous nuclear ribonucleoprotein L)
- PTGES3 (prostaglandin E synthase 3)
- RRN3 (RNA polymerase I transcription factor RRN3)
- ACLY (ATP citrate lyase)
- UBE3A (ubiquitin protein ligase E3A)
- COPG1 (coat protein complex I subunit gamma 1)

Targets supported by PAR-CLIP (1002):
AAMP, AARS1, ABCC1, ABCF1, ABHD10, ABI2, ABL2, ABT1, ACAT1, ACSL4, ACTB, ACTG2, ACTR10, ACTR8, ADCY6, ADGRE5, ADGRL1, ADPRS, AFF4, AGFG1, AGO1, AGO2, AHNAK, AHSA1, AK1,
AKAP11, AKAP8, ALCAM, ALDH18A1, ALDH1A3, ALG1, ALG11, ALG8, ALKBH1, ALKBH5, AMD1, AMOTL2, AMPD2, ANKRD10, ANKRD11, ANKRD26, ANKRD28, ANKRD33B, ANKRD52, ANKS6, ANO1, AP1G2, AP1M1, AP1S2, AP2B1,
AP2M1, AP3D1, AP3M1, APEX1, APMAP, APP, ARC, AREL1, ARFGEF2, ARHGAP23, ARHGAP24, ARHGEF12, ARHGEF40, ARID3A, ARID5B, ARIH2, ARK2N, ARL6IP1, ARL8B, ARPP19, ASF1A, ATE1, ATF5, ATF7, ATN1,
ATP11A, ATP13A3, ATP1A1, ATP2A2, ATP2B1, ATP2C1, ATP5F1A, ATP5MK, ATP6V1B2, ATXN1L, ATXN2L, ATXN7-1, AUP1, AURKA, AVL9, AZIN1, B2M, B4GALT5, B4GAT1, BACE2, BAG5, BAG6, BAX, BAZ1B, BAZ2A,
BCL2L12, BCL2L2, BCL9, BCL9L, BICD2, BICRA, BIRC6, BLTP3A, BMI1, BRD2, BRD8, BRI3BP, BRPF3, BTD, BUB3, C11orf68, C1orf210, C1orf226, C5orf22, CALM1, CALM2, CALM3, CAMSAP3, CAMTA1, CAP1,
CAPN2, CARMIL1, CASC3, CBFA2T2, CBFB, CBL, CBX6, CBX7, CCAR2, CCDC85C, CCND3, CCNF, CCNI, CCNT2, CCT3, CCT8, CD2BP2, CD63, CD81, CDC42, CDC42EP3, CDC42SE1, CDCA4, CDCA5, CDH3,
CDK13, CDK16, CDK2, CDK6, CDKN1A, CDS2, CDT1, CDYL2, CELF1, CEP170, CEP350, CEPT1, CERS2, CFL1, CGGBP1, CHD1L, CHD3, CHIC2, CHPT1, CHTOP, CIITA, CLDND1, CLEC2D, CLPTM1, CLSPN,
CNOT9, COG8, COIL, COPS7B, COPZ1, CPD, CPEB4, CPNE3, CPSF7, CREBBP, CREBRF, CRK, CRKL, CSNK1G3, CSNK2A2, CSRNP1, CTBP1, CTDP1, CTDSPL2, CTNND1, CTSH, CUX1, DAB2IP, DAG1, DAP3,
DAZAP1, DAZAP2, DBF4B, DCAF10, DCAF12, DCAF7, DCAF8, DCK, DCTD, DDAH1, DDHD1, DDI2, DDX17, DDX19A, DDX23, DDX39B, DDX3X, DDX46, DDX47, DDX5, DDX52, DDX6, DENND4B, DERL1, DHCR24,
DHX37, DHX38, DIAPH1, DIDO1, DIMT1, DLGAP4, DNAJA1, DNAJA2, DNAJC9, DOLK, DPF2, DPH2, DPH3, DPY19L4, DRG1, DSEL, DSG2, DSP, DST, DSTYK, DUS1L, DUSP1, DYNC1H1, ECHDC3, ECPAS,
EEF2, EFTUD2, EI24, EIF1B, EIF2B2, EIF2S2, EIF2S3, EIF3A, EIF3B, EIF4A2, EIF4A3, EIF4G1, EIF4G2, EIF5, EIF5A, ELAC2, ELL2, ELOVL1, ELOVL5, EMD, ENHO, ENSA, ENSG00000241489, ENTPD4, ENTREP3,
EPAS1, EPHA2, ERBB2, ERCC6L2, ERGIC1, ESYT1, EXOSC2, EXTL3, EZR, F11R, FAM131B, FAM199X, FAM20B, FAM89B, FANCD2, FAT1, FBL, FBXL18, FBXL3, FBXO28, FBXO31, FBXO5, FDX1, FEM1A, FEM1C,
FIS1, FLCN, FLNA, FLNB, FLOT2, FLRT2, FNDC3B, FNDC4, FNTB, FOXJ2, FOXK1, FOXN2, FST, FTSJ3, FURIN, FXYD5, FZD7, G3BP1, GALNT2, GAN, GANAB, GAREM2, GATAD2A, GATAD2B, GATM,
GBF1, GCC1, GCN1, GDE1, GDI1, GDI2, GGA1, GID8, GINM1, GJC1, GLRX2, GMEB1, GNAI3, GNAQ, GNAS, GNL2, GNPNAT1, GOLT1B, GPI, GPR108, GPR176, GPR180, GPR63, GPRIN1, GRAMD1A,
GRB10, GRINA, GSK3B, GTF2B, GTF3C4, GTPBP10, H1-0, H2AC12, H4C5, HDLBP, HEATR1, HEBP2, HERC1, HERC2, HERPUD1, HIF1A, HIPK3, HMGXB4, HNRNPA2B1, HNRNPDL, HNRNPU, HOGA1, HOXA10, HSPA5, HUWE1,
HYCC2, IDH3A, IGFBP4, IK, IL1RAP, IL4R, IL6R, INPP4A, INPP5B, INSR, IP6K1, IP6K2, IPO11, IPO5, IRS1, IRX2, ITFG2, ITPKB, ITPR3, ITPRID2, ITPRIPL2, ITSN2, IZUMO1R, JAG1, JMJD1C,
KANSL1, KAT6A, KCMF1, KCNH6, KCNK1, KCTD6, KDELR2, KDM2A, KDM5C, KHNYN, KHSRP, KIF5B, KIN, KLF11, KLF3, KLHL11, KLHL12, KLHL15, KLHL17, KLHL18, KLHL24, KMT2D, KNOP1, KPNA6, KRT75,
KRTCAP2, KSR1, KTN1, LACTB2, LARP1, LATS1, LATS2, LCORL, LDHB, LDLR, LEMD2, LIMA1, LIMK1, LMNB1, LNPEP, LRPPRC, LRRC47, LRRC58, LRRC59, LSM14B, LSR, LYPD3, M6PR, MAD2L1BP, MAFG,
MAN1A2, MAN1B1, MANEAL, MAP2K4, MAP3K2, MAP3K9, MAPKAP1, MAPKAPK2, MATR3, MAX, MAZ, MBD1, MBOAT7, MCM5, MDM2, MDN1, MEAF6, MED13, MED13L, MED14, MED22, MEF2D, MET, METAP1, METTL9,
MEX3C, MFN2, MICALL1, MID1IP1, MIDEAS, MIDN, MIER1, MIS12, MIS18BP1, MKI67, MKLN1, MLEC, MLKL, MLLT1, MLLT10, MMADHC, MNX1, MOGS, MORC3, MPZL2, MRPL37, MRPL38, MRPL43, MSL1, MSL2,
MSMO1, MSN, MT-ND6, MTCH1, MTCL2, MTF2, MTHFD2, MTHFD2L, MTMR1, MTX3, MYO1C, MYORG, NAA10, NACA, NACC1, NARS1, NCBP2, NCOA6, NDC1, NDUFAB1, NDUFB3, NDUFB5, NECTIN3, NEK4, NEK6,
NF1, NFAT5, NFATC3, NGFR, NGRN, NKD1, NKTR, NLN, NLRP2, NOC4L, NOP10, NOPCHAP1, NOTCH2, NR5A2, NR6A1, NREP, NRF1, NSD2, NSD3, NSUN4, NUDT21, NUDT22, NUDT3, NUFIP2, NUP188,
NUP58, NUP62, OCRL, OGA, OGFR, ONECUT2, OR51B4, ORC4, OSBP, OTUD7B, OTULIN, PABIR1, PABPN1, PAFAH1B2, PAM, PARG, PAXIP1, PBX1, PCBP2, PCID2, PCMT1, PCNX1, PCSK7, PDLIM5, PDPR,
PDXK, PEDS1-UBE2V1, PERP, PEX11B, PEX5, PFN2, PGAP2, PGAP4, PHAF1, PHC2, PHF13, PHF23, PHLDB2, PI4K2A, PIEZO1, PIGK, PIK3C2A, PIK3R6, PISD, PLAGL2, PLCXD2, PLIN3, PLOD1, PLPBP, PLPP2,
PLXNB2, PMAIP1, PMEPA1, PMP22, POFUT1, POFUT2, POGLUT3, POGZ, POLE4, POLR2B, POLR2K, POLR3C, POLR3D, POLRMT, POMGNT1, POMP, POU2F1, PPIF, PPME1, PPP1CC, PPP1R11, PPP1R15B, PPP2R5E, PPP4C, PPP4R1,
PPP6R1, PRAG1, PRKACA, PRKACB, PROSER3, PRP4K, PRPF18, PRPF8, PRPS2, PRR12, PRR19, PSD3, PSMB2, PSMB7, PSMD11, PSMD8, PSME4, PSMG2, PTK7, PTPA, PTPMT1, PTPN12, PTPN4, PTPRF, PTPRU,
PURA, PURB, PXDN, PYGB, PYURF, QKI, QSOX1, R3HCC1, RAB11FIP1, RAB21, RAB3GAP2, RAB44, RABAC1, RABEP1, RABGEF1, RABGGTB, RAC1, RAD1, RAD54L2, RAI14, RAN, RAPGEF6, RARG, RASAL2, RBFOX2,
RBM15, RBM15B, RBM22, RBM23, RBM27, RBM28, RBM39, RBPJ, RCE1, RDH11, RDX, REL, RELA, REST, RETREG2, REV1, REV3L, RGS2, RHBDD2, RHOF, RMDN3, RND3, RNF141, RNF169, RNF181,
RNF214, RNF26, RNF4, RNF40, RNMT, RPA2, RPL27A, RPL28, RPL3, RPL35A, RPN2, RPRD1B, RPS11, RPS8, RPTOR, RRAS2, RRBP1, RREB1, RRM2, RTN4, S1PR2, SAP18, SATB2, SBK1, SBNO1,
SCN1A, SCNN1A, SCRN1, SDC2, SDE2, SEC16A, SEC24C, SEC31B, SEC61A1, SECISBP2L, SEMA6B, SEMA6D, SEPTIN2, SEPTIN3, SEPTIN9, SERF2, SERINC3, SERPINB9, SETD1B, SETD5, SETD7, SF1, SF3A2, SF3B3, SGMS1,
SGPL1, SH2B1, SH3BP5L, SHISAL1, SHROOM1, SHROOM3, SIAH2, SIKE1, SIN3A, SIPA1L1, SIRT1, SIX4, SKI, SLBP, SLC10A3, SLC11A2, SLC16A7, SLC19A1, SLC1A5, SLC20A1, SLC22A31, SLC25A15, SLC25A44, SLC26A2, SLC2A1,
SLC2A3, SLC36A1, SLC38A1, SLC38A2, SLC39A6, SLC52A2, SLC5A6, SLC6A6, SLC71A1, SLC71A2, SLC71A3P, SLC7A1, SLC7A5, SLC7A6OS, SLC9A5, SMAD2, SMAD4, SMAGP, SMARCA4, SMARCAD1, SMARCD1, SMG1, SNAP29, SNPH, SNRNP200,
SNX12, SNX30, SNX6, SOCS4, SOCS6, SOCS7, SON, SOWAHC, SP3, SPAG9, SPCS3, SPRED2, SPTBN1, SQSTM1, SRC, SREK1, SRF, SRP9, SRRM2, SRSF2, SRSF5, SSH1, SSH2, SSX2IP, ST14,
STAG2, STAU1, STAU2, STC2, STEAP4, STK24, STOM, STYX, SUSD6, SYNJ2BP, SYPL1, SYS1, SYT1, SZRD1, TAB2, TAF15, TANC2, TAOK1, TASOR2, TBL1XR1, TERF2, TERF2IP, TET1, TET3, TFAP4,
THADA, THAP6, THOC2, THOC3, TKT, TLCD3A, TMBIM6, TMC6, TMCC3, TMED9, TMEM101, TMEM14A, TMEM167B, TMEM170A, TMEM179B, TMEM192, TMEM231, TMEM50B, TMF1, TMOD3, TMPO, TNF, TNFRSF10B, TNRC18, TNS3,
TOMM22, TOR1A, TP53BP1, TP53INP1, TPBG, TPM3, TPRKB, TPT1, TRAF7, TRAK1, TRAPPC11, TRERF1, TRIM11, TRIM25, TRIM36, TRIM37, TRIM52, TRIM8, TRIO, TRIR, TRMT6, TRMT61B, TRPC7, TRPS1, TRRAP,
TRUB1, TSC2, TSC22D4, TSLIG2, TSPAN13, TSR1, TUBGCP6, TXNDC15, TXNL4B, UBAP1, UBE2C, UBE2H, UBE2K, UBE2L3, UBE2N, UBE2O, UBE2R2, UBE2Z, UBE3B, UBN2, UBQLN1, UBR3, UCK2, UGT3A2, UNG,
URGCP, USF3, UST, VAMP2, VAMP3, VAMP8, VARS2, VCPIP1, VEGFA, VHL, VKORC1L1, VPS25, VPS4B, VPS52, WDR11, WDR3, WDR36, WDR5, WFS1, WIPF2, WIPI2, WNK1, WNK2, WTAP, WWC2,
WWTR1, XBP1, XPO1, XPO5, XPOT, XPR1, XRCC5, YARS1, YME1L1, YTHDC1, YTHDF2, YTHDF3, YWHAB, YWHAZ, ZBED6, ZBTB20, ZBTB22, ZBTB39, ZBTB4, ZBTB47, ZBTB7A, ZC3H4, ZC3H7B, ZDHHC17, ZDHHC20,
ZDHHC6, ZDHHC9, ZFR, ZKSCAN5, ZKSCAN8, ZNF106, ZNF12, ZNF121, ZNF134, ZNF224, ZNF24, ZNF275, ZNF281, ZNF319, ZNF367, ZNF516, ZNF579, ZNF592, ZNF624, ZNF646, ZNF649, ZNF800, ZNF827, ZNFX1, ZNRF3,
ZRANB2, ZYX
